# MSGN1 (mesogenin 1)

Organism: Homo sapiens
Source: ChEA3 tissue library, heart
Content: genes co-expressed with the factor in samples of this tissue

Co-expressed genes (300):
TBXT, EVX1, MIXL1, TNS4, CER1, DKK4, DLL3, WNT3A, TBX6, HMX1, FGF17, GAL, SP5, GLIPR1L1, NTS, TMPRSS11E, NOTUM, SHISAL2B, MEPE, GAPDHP37, ARHGAP40, HPDL, LZTS1, SPATA16, MESP2,
KCNF1, GSC, CDX4, GAPDHP46, SFN, MESP1, PYDC1, BARX1, GAPDHP44, GRP, CHGA, MMP9, MIR9-1HG, FZD10, OR52A1, RP11-44N17.1, LHX1, RIPPLY2, TAGLN3, EOMES, GAPDHP63, WNT8A, SOX14, NUDT15, LGALS7B,
SLC32A1, DLX2, SNAI1, CTD-2311M21.2, TUBB2B, GAPDHP29, KRT16P1, EBI3, TUBB2A, ZIC2, GRM4, SEMG1, MAGEB17, PRR23D1, VGF, LLNLF-173C4.2, HLA-G, PLAU, C1orf94, CDX1, DRD5, TRBC2, CAPG, FGF4, UPP1,
PTPRN, GARIN1B, KCNK17, SPANXC, TLX3, CYP26A1, ADRA2C, RFPL2, PDE6G, RTBDN, KRT75, KRT16P2, KRT16P3, CNGA4, HMGA1, STMN4, MMP13, BCL2L12, TUBB3, SNCB, CA2, AADACL3, MAB21L4, CHRNA9, RP11-147K6.2,
PPP2R2C, ZAP70, C7orf57, TCF7, NECAB2, CD1D, ETV4, RPSAP53, ENTPD2, CRYBB1, RAX, DPEP3, SMIM24, LPO, PKP3, F2RL1, PALM3, SYT5, GABRD, LTB, ZNF165, TUBB2BP1, GH2, RRP9, KIF21B,
PAEP, RESP18, ADGRB1, GAPDHP65, HSPA8P8, ST14, MATN4, TMEM132D, LSR, AC019097.7, APLNR, TUBB8P6, CD164L2, SP7, CTB-147C22.3, AC018738.2, CLMB, PRR23D2, CDC20P1, CDX2, POU2F3, KLC3, PADI3, GBX2, GJB3,
SOX15, ANKRD33, CNTFR, GNG4, SUSD3, PYCARD, RPL29P2, UNC5A, CLDN7, RP4-765C7.2, PKM, RP11-34P13.15, EPHA1, SPANXD, MROH3P, RBP1, TAC1, ENO2, KCNG1, SOCS1, LYPD3, KCNQ2, CTC-458A3.1, PLSCR2, UBE2SP2,
GAPDHP51, HMGA1P1, EEF1A1P17, RPSAP11, CLDN3, LIMD2, TUBB8B, GPR143, KREMEN2, CRMP1, RPL8, CDC20, GRIK4, C19orf84, PRELID1P1, RPL17P20, ANO9, RPS4XP19, RP11-543B16.2, INA, GDAP1L1, RAB38, PYY, CALHM3, SPINT1,
AF165138.7, RP1-228H13.1, LCK, CRYGD, OCIAD2, RTN4R, RP11-88I21.1, RPL5P8, PRSS8, EEF1A1P34, GALE, RPL8P2, SLC7A10, B3GAT1, GMPSP1, C1QL2, MSX1, RPL10L, CKMT1A, RP11-166J22.1, LLNLF-176F2.1, PGK1P2, VRTN, FSCN1, ACTG1,
EPHX3, FBXL16, SPANXB1, FKBP1B, CLDN6, PPIAP31, SH2D3A, RP11-168P6.2, RPSAP49, RP11-104D3.2, CORO2A, FABP5P1, ELMO3, KB-1683C8.1, ZFP42, RP11-356M20.1, ALG1L7P, RPL3P2, FGF3, TTC9, RBPJL, EMX1, LY6G6D, GALNT14, NODAL,
FBXO2, BAIAP3, CKMT1B, CRB3, ABRACL, RP11-371A22.1, SSC4D, GRB7, MATK, UNC93B6, LRRC8A, PKMYT1, ZNF581, SLC6A7, L1CAM, ARPC3P2, LMTK3, CDC42BPG, CD177, ATP8B3, RP11-538P18.1, RP11-126D17.1, AC007365.4, CTB-102L5.4, CYP2S1,
FBL, CTA-351J1.1, PSRC1, NCAN, RP11-169K16.8, CCDC92B, RTP1, BSCL2, STX3, RPS6KA1, MAST1, POU3F1, EEF1A1P38, MTFP1, RAB25, CPNE9, DUSP5, ALYREF, PPP1R17, IGFBP2, MMP3, C10orf55, CDA, NGEF, PRKCZ
